Organism: Saccharomyces cerevisiae S288C
Source: Alliance of Genome Resources disease annotations
Evidence codes: IEA electronic annotation

Associated genes (1):
- MCO14 (4a-hydroxytetrahydrobiopterin dehydratase): implicated via orthology, IEA based on PCBD1 (Hsa)

Disease: BH4-deficient hyperphenylalaninemia D
A tetrahydrobiopterin (BH4)-deficient hyperphenylalaninemia that is characterized by mild transient hyperphenylalaninemia often detected by newborn screening and that has material basis in homozygous or compound heterozygous mutation in the PCBD gene, which encodes an enzyme involved in the salvage pathway for BH4, on chromosome 10q22.
Identifier: DOID:0081131
Synonyms: CADH deficiency; HPABH4D; HYPERPHENYLALANINEMIA, TETRAHYDROBIOPTERIN-DEFICIENT, DUE TO PTERIN-4-ALPHA-CARBINOLAMINE DEHYDRATASE DEFICIENCY; Hyperphenylalaninemia with Primapterinuria; PCBD DEFICIENCY; pterin-4 alpha-carbinolamine dehydratase 1 deficiency
Parent terms: is a autosomal recessive disease; is a tetrahydrobiopterin (BH4)-deficient hyperphenylalaninemia; is a phenylketonuria
